Transcription factor: FOXL2 (forkhead box L2)
Species: Homo sapiens
Database: ChEA3 tissue library, skin
Content: genes co-expressed with the factor in samples of this tissue

Co-expressed genes (300):
GREM2, LOXL1, COL6A2, SMPD1, MRGPRF, TMEM119, RTL8C, VASN, LTBP2, EFEMP2, S100A4, RAB3IL1, CSF1, ADGRA2, LOX, FBLN5, FAM20C, CYB5R3, ST6GALNAC6, TGFB1, EHD2, DKK3, EMILIN1, MXRA8, PLPPR2,
HTRA1, PLIN3, EVA1B, FTH1, MAN2B2, ADAMTSL1, LRP10, CAPZB, COL6A1, ISLR, ZNF358, MMP2, VIM, MASP1, CREB3L1, ENG, CEMIP, TWIST2, IGFBP4, MTSS2, PRAF2, SDF4, CD248, PAM, MRC2,
CERCAM, PEA15, SCARA3, MYL9, PRKACA, TXNDC2, ZYX, TMEM47, PIP5K1C, ECE1, RCN3, HOXC9, RECK, SORBS3, NUMBL, SCARF2, GDF5, PRRX2, PCOLCE, MYO1C, NUCB1, SLC38A7, ZCCHC24, SP9, G6PD,
SRPX, CNTNAP1, SNRPCP6, DCTD, RIN3, RCN1, TMEM115, RAB11FIP5, SELENOM, NLGN2, EMILIN2, THY1, MGAT4B, NFASC, LRP1, CLDN11, MBOAT7, BACE1, KANK2, MGLL, SSC5D, TNFSF12, GBE1, CLIP3, A4GALT,
TFE3, TRIM8, VSIR, MYDGF, CD151, NFATC4, GNA12, NCSTN, ERGIC1, OAF, LRP3, TRAPPC1, AP2M1, ADM, DAP, FBLN2, ANPEP, SYDE1, ABL1, PACS1, LMF2, CNN2, GRINA, P3H3, MXRA7,
DRAM1, HEG1, DRAP1, GLIS2, GRK5, GJD3, LAYN, KRT18P68, CTSB, PAMR1, PKIG, F10, COL1A1, AKT1S1, DASS-23B5.2, SHISA4, GAS6, CDIPT, COLEC12, RRAS, MLLT1, AP2A1, STC2, PALM2AKAP2, CD99,
CUEDC1, CD99L2, HOXC8, GPX4, TGFB1I1, SLC39A13, EMP3, VN2R19P, ABHD8, STMN1P2, GPR137, PDGFRB, HOXC10, LRFN3, NRSN2, RNH1, POFUT2, TOR1B, JDP2, MAGED1, ARSA, RGS3, ANXA6, NHERF2, FAM228A,
PLOD1, CPXM2, SERPINH1, AC004066.2, PIGCP2, PFN1P8, CLIP2, ZDHHC1, OSR1, ITGA5, ANXA11, SPON2, NBL1, PCDHGC3, SCYL1, TIMP2, RP11-216L13.17, LAMB2, CDR2L, CAPN5, SCAF1, HSPB6, SCAMP4, WFS1, VSTM4,
CLEC11A, TSPAN4, ZER1, PKN1, CCDC92, ADAM33, ZNF865, TNFRSF1A, CAVIN1, CCBE1, FKBP10, IQSEC2, APCDD1L, AK1, PARVA, AC234582.2, ATF5, SLC39A7, EVI5L, HSPB7, STX5, PDLIM7, GNAI2, RCAN2, ARHGEF25,
PDE4A, CIZ1, TMEM184B, GPR176, AEBP1, CMTM3, TMEM158, MOB3A, SNPH, CTSA, MVP, CPZ, CAVIN3, CAPNS1, DMPK, GPAA1, SELENON, YIPF3, FAM234A, COL6A3, HOXC6, TRIOBP, CD81, ZBTB45, LBH,
BRI3, CHST14, TMEM240, ACKR4, SGSH, CHPF2, NDST1, NFIX, SECTM1, SPATC1L, JCAD, GALNS, FLOT1, SURF4, B3GNT9, PLBD2, RP11-432N13.2, RAB34, C11orf68, HCFC1R1, KIF7, CLMP, UBXN6, LY6E, BMP1,
BIN1, SLIT3, C6orf89, FKBP8, FN1, TOR1A, BDKRB2, TMEM255B, KCNK2, CHPF, GDPD5, RELA, RP11-550F7.1, HM13, MAPK7, ABLIM3, PNPLA6, IL1R1, ILK, RAB5C, STEAP3, SPTLC1P4, MMP14, HHIPL1, MOXD1
